Set: mmu-miR-669c-3p
Species: Mus musculus
Database: Enrichr library miRTarBase 2017
Set type: experimentally supported targets of a microRNA
Resource: http://mirtarbase.mbc.nctu.edu.tw/

Genes (121):
Kcnj12, Memo1, Alkbh1, Pbx1, Erlec1, Brf1, Slamf7, Mdga1, Arsi, Atm, Aldh1l1, Zfand5, Atf3, Slc7a13, Clic5, Atg10, Uggt2, Rasal2, Trpc6, Spg7, Uggt1, Med20, Prpf38b, Xkr9, Fezf2,
Eif4e, Adat1, Nav2, Srfbp1, Klhl5, Plet1, Rmi2, Smad2, C11ORF96, Zfyve26, Lrrc4c, Trim44, Vwa5a, Nudt18, Atf1, Ido2, Chrna7, Tmem196, Wdr26, Igsf9, Cst3, Npbwr1, Enah, Inka2, Or10g3,
Slc8a2, Wdr12, Vangl2, Adig, Acsf3, Prrg3, Ntrk3, Rsf1, C8ORF48, Pck1, Pnrc2, Myo7a, Rnf130, Sec62, Mtpn, Trim62, Synrg, Bace1, Crem, Spock2, Mcph1, St3gal5, Gja5, Rapgefl1, Rad51c,
S100pbp, Xylt1, Pou3f3, Col22a1, Zfp326, Trmt61a, Nyap2, Srek1, St6galnac5, Plcl1, Slc7a2, Nup93, Parg, Kcnb1, Gabarapl2, Trim25, Fkbp6, Wbp1l, Psma4, Armc8, Mrc2, SERPINA1, Gsk3b, Pde1a, Tmem151b,
Agrn, ZNF648, Zbtb16, Nfatc4, Plekhg3, Chst15, Entrep2, Tcf12, Tmem220, Clec1a, Dennd4b, Akap5, Trim36, Dcaf17, Rbbp8nl, Itpk1, Foxf2, Rpf2, Kcng3, Tlr6, Ndufc1
